Gene list: Lymph Node-non-classical Monocyte
Species: Homo sapiens
Database: Enrichr library Tabula Sapiens
Set type: marker genes of a cell type
Resource: https://tabula-sapiens-portal.ds.czbiohub.org/

Genes (101):
- CD74 (CD74 molecule)
- FABP5 (fatty acid binding protein 5)
- TPT1 (tumor protein, translationally-controlled 1)
- RPL19 (ribosomal protein L19)
- HSPA1A (heat shock protein family A (Hsp70) member 1A)
- FTL (ferritin light chain)
- MT-ND4 (mitochondrially encoded NADH dehydrogenase 4)
- MT-ND4L (mitochondrially encoded NADH 4L dehydrogenase)
- PFN1 (profilin 1)
- MT-ND5 (mitochondrially encoded NADH dehydrogenase 5)
- RPL11 (ribosomal protein L11)
- B2M (beta-2-microglobulin)
- S100A6 (S100 calcium binding protein A6)
- MT-ND2 (mitochondrially encoded NADH dehydrogenase 2)
- TMSB4X (thymosin beta 4 X-linked)
- OAZ1 (ornithine decarboxylase antizyme 1)
- PNRC1 (proline rich nuclear receptor coactivator 1)
- HNRNPU (heterogeneous nuclear ribonucleoprotein U)
- MT-CO1 (mitochondrially encoded cytochrome c oxidase I)
- CXCL3 (C-X-C motif chemokine ligand 3)
- GLUL (glutamate-ammonia ligase)
- RPS18 (ribosomal protein S18)
- GPX1 (glutathione peroxidase 1)
- ATF3 (activating transcription factor 3)
- NFKBIZ (NFKB inhibitor zeta)
- MT-ND3 (mitochondrially encoded NADH dehydrogenase 3)
- THBS1 (thrombospondin 1)
- S100A9 (S100 calcium binding protein A9)
- LYZ (lysozyme)
- CTSS (cathepsin S)
- HLA-DRA (major histocompatibility complex, class II, DR alpha)
- TFRC (transferrin receptor)
- RPS23 (ribosomal protein S23)
- RPS15 (ribosomal protein S15)
- MT-ND1 (mitochondrially encoded NADH dehydrogenase 1)
- HSP90AA1 (heat shock protein 90 alpha family class A member 1)
- RPL32 (ribosomal protein L32)
- RPL18A (ribosomal protein L18a)
- S100A8 (S100 calcium binding protein A8)
- YBX1 (Y-box binding protein 1)
- NAMPT (nicotinamide phosphoribosyltransferase)
- SOD2 (superoxide dismutase 2)
- EREG (epiregulin)
- F13A1 (coagulation factor XIII A chain)
- MYL6 (myosin light chain 6)
- MT-CO3 (mitochondrially encoded cytochrome c oxidase III)
- NFKBIA (NFKB inhibitor alpha)
- MT-ATP6 (mitochondrially encoded ATP synthase 6)
- RPL39 (ribosomal protein L39)
- PTMA (prothymosin alpha)
- RPL41 (ribosomal protein L41)
- SH3BGRL3 (SH3 domain binding glutamate rich protein like 3)
- ZFP36L1 (ZFP36 like 1 zinc finger CCCH-type)
- RPL12 (ribosomal protein L12)
- FTH1 (ferritin heavy chain 1)
- G0S2 (G0/G1 switch 2)
- RPS27 (ribosomal protein S27)
- S100A11 (S100 calcium binding protein A11)
- ZFAND5 (zinc finger AN1-type containing 5)
- HMOX1 (heme oxygenase 1)
- RPL37 (ribosomal protein L37)
- RPL30 (ribosomal protein L30)
- CXCL8 (C-X-C motif chemokine ligand 8)
- SGK1 (serum/glucocorticoid regulated kinase 1)
- EIF1 (eukaryotic translation initiation factor 1)
- RPS14 (ribosomal protein S14)
- CEBPD (CCAAT enhancer binding protein delta)
- TNFAIP3 (TNF alpha induced protein 3)
- MT-CO2 (mitochondrially encoded cytochrome c oxidase II)
- S100A10 (S100 calcium binding protein A10)
- EEF1A1 (eukaryotic translation elongation factor 1 alpha 1)
- RPS11 (ribosomal protein S11)
- GAPDH (glyceraldehyde-3-phosphate dehydrogenase)
- ATP5F1E (ATP synthase F1 subunit epsilon)
- S100A4 (S100 calcium binding protein A4)
- CCL4L2 (C-C motif chemokine ligand 4 like 2)
- SERF2 (small EDRK-rich factor 2)
- RPL28 (ribosomal protein L28)
- IL1B (interleukin 1 beta)
- SRGN (serglycin)
- MT-CYB (mitochondrially encoded cytochrome b)
- JUN (Jun proto-oncogene, AP-1 transcription factor subunit)
- ZFP36 (ZFP36 zinc finger CCCH-type)
- CST3 (cystatin C)
- RPS24 (ribosomal protein S24)
- TYROBP (transmembrane immune signaling adaptor TYROBP)
- AIF1 (allograft inflammatory factor 1)
- RPS13 (ribosomal protein S13)
- CSTB (cystatin B)
- RPL37A (ribosomal protein L37a)
- RPS8 (ribosomal protein S8)
- KLF6 (KLF transcription factor 6)
- TMSB10 (thymosin beta 10)
- RPLP1 (ribosomal protein lateral stalk subunit P1)
- C1QB (complement C1q B chain)
- RPS28 (ribosomal protein S28)
- FOS (Fos proto-oncogene, AP-1 transcription factor subunit)
- VIM (vimentin)
- RPS19 (ribosomal protein S19)
- RPL34 (ribosomal protein L34)
- ANXA1 (annexin A1)
